# desmosome assembly

Organism: Rattus norvegicus
Source: Gene Ontology annotations
Aspect: biological process
Evidence codes: IEA electronic annotation; ISO sequence orthology; ISS sequence or structural similarity

A cellular process that results in the aggregation, arrangement and bonding together of a set of components to form a desmosome. A desmosome is a patch-like intercellular junction found in vertebrate tissues, consisting of parallel zones of two cell membranes, separated by an space of 25-35 nm, and having dense fibrillar plaques in the subjacent cytoplasm.

Genes annotated directly (4):
- Cdh1 (cadherin 1): involved in, ISS; IEA; ISO
- Dsg2 (desmoglein 2): involved in, ISO
- Jup (junction plakoglobin): acts upstream of or within, ISO | involved in, ISO
- Pkp2 (plakophilin 2): involved in, ISO

Genes annotated directly: involved in, IEA; ISO (4):
- Dsg3 (desmoglein 3)
- Pkp1 (plakophilin 1)
- Pkp3 (plakophilin 3)
- Prkca (protein kinase C, alpha)

Identifier: GO:0002159
Parent terms: is a desmosome organization; is a cell-cell junction assembly
